Organism: Mus musculus
Source: CellMarker 2.0
Tissue: Peritoneal cavity
Condition: normal

Marker genes (1):
- Cd274 (CD274 antigen): experiment (PMID 34970274)

Cell type: Type 1-associated eosinophil, Peritoneal cavity
Papers: Transcriptional Profiling of Mouse Eosinophils Identifies Distinct Gene Signatures Following Cellular Activation. Frontiers in immunology 2022 (PMID 34970274)
